Organism: Mus musculus
Source: miEAA, miRTarBase mature

microRNAs (1):
- mmu-miR-223-3p

microRNA set: Fam13a
